Compound: MANGIFERIN
Species: Homo sapiens
Database: Probes & Drugs

Targets (4):
- AKR1B1 (aldo-keto reductase family 1 member B): binding agent; biochemical pActivity 5.5
- GUSB (glucuronidase beta): biochemical pActivity 4.42
- MMP9 (matrix metallopeptidase 9): cellular pActivity 6.6
- NEU1 (neuraminidase 1): biochemical pActivity 4.79
